microRNA set: SH2D3C
Species: Homo sapiens
Database: miEAA, miRTarBase mature

microRNAs (1):
hsa-miR-335-5p
